Relations of Homo sapiens PRNP in curated interaction databases, through Pathway Commons (part 2 of 2)

PRNP interacts with MIB1 (BioGRID) [PMID 36543142]; MICU1 (BioGRID) [PMID 36543142]; MKRN1 (BioGRID) [PMID 36543142]; MLLT6 (BioGRID) [PMID 36543142]; MMACHC (BioGRID) [PMID 36543142]; MMADHC (BioGRID) [PMID 21301993]; MME (BioGRID) [PMID 36543142]; MMP16 (BioGRID) [PMID 36543142]; MMP17 (BioGRID) [PMID 36543142]; MMS19 (BioGRID) [PMID 36543142]; MOG (HPRD) [PMID 15146195]; MPG (IntAct/BioGRID) [PMID 18482256]; MPP2 (BioGRID) [PMID 36543142]; MRE11 (BioGRID) [PMID 36543142]; MRPL19 (BioGRID) [PMID 36543142]; MRPL38 (BioGRID) [PMID 36543142]; MRPL4 (BioGRID) [PMID 36543142]; MRPS30 (BioGRID) [PMID 36543142]; MRPS35 (BioGRID) [PMID 36543142]; MSI2 (BioGRID) [PMID 36543142]; MSRB2 (IntAct/BioGRID) [PMID 29791485]; MT-ND2 (BioGRID) [PMID 36543142]; MT-ND4 (BioGRID) [PMID 36543142]; MT-ND5 (BioGRID) [PMID 36543142]; MTAP (IntAct/BioGRID) [PMID 29791485].
PRNP interacts with MTCL1 (BioGRID) [PMID 36543142]; MTERF3 (BioGRID) [PMID 36543142]; MTG1 (IntAct/BioGRID) [PMID 18482256]; MTMR1 (BioGRID) [PMID 36543142]; MTO1 (BioGRID) [PMID 36543142]; MYC (BioGRID) [PMID 35013218]; MYCN (BioGRID) [PMID 35013218, 36543142]; MYEF2 (BioGRID) [PMID 36543142]; MYL6 (IntAct/BioGRID) [PMID 29791485]; MYLK (IntAct/BioGRID) [PMID 29791485]; MYZAP (BioGRID) [PMID 36543142]; NAA38 (IntAct/BioGRID) [PMID 29791485]; NAE1 (IntAct/BioGRID) [PMID 29791485]; NAF1 (BioGRID) [PMID 36543142]; NAGK (IntAct/BioGRID) [PMID 29791485]; NAIF1 (BioGRID) [PMID 36543142]; NAP1L1 (BioGRID) [PMID 36543142]; NAT8L (BioGRID) [PMID 36543142]; NAXE (IntAct/BioGRID) [PMID 29791485]; NBEAL1 (BioGRID) [PMID 36543142]; NCAM1 (IntAct/BioGRID/HPRD) [PMID 15146195, 27535221, 29791485]; NCAM2 (HPRD) [PMID 15146195]; NCAPD3 (BioGRID) [PMID 36543142]; NCAPH (BioGRID) [PMID 36543142]; NCCRP1 (BioGRID) [PMID 36543142].
PRNP interacts with NCKIPSD (BioGRID) [PMID 36543142]; NCOR1 (BioGRID) [PMID 36543142]; NCSTN (BioGRID) [PMID 36543142]; NDRG4 (IntAct/BioGRID) [PMID 29791485]; NDUFB5 (BioGRID) [PMID 36543142]; NDUFS1 (BioGRID) [PMID 36543142]; NDUFS6 (IntAct/BioGRID) [PMID 29791485]; NECAB1 (IntAct/BioGRID) [PMID 29791485]; NECAB2 (IntAct/BioGRID) [PMID 29791485]; NECAP2 (IntAct/BioGRID) [PMID 29791485]; NECTIN1 (HPRD) [PMID 15146195]; NEDD8 (IntAct/BioGRID) [PMID 29791485]; NEFL (IntAct/BioGRID) [PMID 29791485]; NEIL3 (BioGRID) [PMID 36543142]; NEK1 (BioGRID) [PMID 36543142]; NELFB (BioGRID) [PMID 36543142]; NENF (IntAct/BioGRID) [PMID 29791485]; NFATC1 (BioGRID) [PMID 36543142]; NFIB (BioGRID) [PMID 36543142]; NFKB1 (BioGRID) [PMID 36543142]; NHERF2 (BioGRID) [PMID 36543142]; NHP2 (IntAct/BioGRID) [PMID 18482256]; NHSL1 (BioGRID) [PMID 36543142]; NIF3L1 (IntAct/BioGRID) [PMID 29791485]; NIFK (BioGRID) [PMID 36543142].
PRNP interacts with NIPSNAP2 (BioGRID) [PMID 21301993]; NIT2 (IntAct/BioGRID) [PMID 29791485]; NKD2 (BioGRID) [PMID 36543142]; NKTR (BioGRID) [PMID 36543142]; NLE1 (BioGRID) [PMID 36543142]; NME4 (BioGRID) [PMID 36543142]; NOB1 (IntAct/BioGRID) [PMID 18482256]; NOL8 (BioGRID) [PMID 36543142]; NOS1 (BioGRID) [PMID 11032878]; NPIPB11 (BioGRID) [PMID 36543142]; NPLOC4 (BioGRID) [PMID 36543142]; NPTN (BioGRID) [PMID 36543142]; NPTX1 (IntAct/BioGRID) [PMID 29791485]; NQO2 (IntAct/BioGRID) [PMID 29791485]; NR1I3 (BioGRID) [PMID 36543142]; NR4A2 (BioGRID) [PMID 36543142]; NRG1 (BioGRID) [PMID 36543142]; NSA2 (BioGRID) [PMID 36543142]; NSD3 (BioGRID) [PMID 36543142]; NSFL1C (IntAct/BioGRID) [PMID 29791485]; NSMCE3 (BioGRID) [PMID 36543142]; NUCKS1 (IntAct/BioGRID) [PMID 29791485]; NUDC (BioGRID) [PMID 36543142]; NUDCD2 (IntAct/BioGRID) [PMID 29791485]; NUDCD3 (IntAct/BioGRID) [PMID 29791485].
PRNP interacts with NUDT14 (IntAct/BioGRID) [PMID 29791485]; NUDT5 (IntAct/BioGRID) [PMID 29791485]; NUFIP1 (BioGRID) [PMID 36543142]; NUP50 (BioGRID) [PMID 36543142]; NUP62 (BioGRID) [PMID 36543142]; NUPR1 (BioGRID) [PMID 32780723]; OMG (BioGRID) [PMID 36543142]; OPCML (HPRD) [PMID 15146195]; OSBPL3 (BioGRID) [PMID 36543142]; OTOG (BioGRID) [PMID 36543142]; OTUD7B (BioGRID) [PMID 36543142]; P3H2 (BioGRID) [PMID 36543142]; P4HA1 (BioGRID) [PMID 36543142]; P4HB (IntAct/BioGRID/HPRD) [PMID 15146195, 29791485, 36543142]; PABPC1 (BioGRID) [PMID 28900035, 29791485]; PABPC4 (BioGRID) [PMID 28900035]; PACSIN2 (IntAct/BioGRID) [PMID 29791485]; PACSIN3 (BioGRID) [PMID 36543142]; PAF1 (BioGRID) [PMID 36543142]; PAFAH1B3 (IntAct/BioGRID) [PMID 29791485]; PAIP1 (IntAct/BioGRID) [PMID 29791485]; PALS2 (BioGRID) [PMID 36543142]; PAN2 (BioGRID) [PMID 23398456]; PARP2 (BioGRID) [PMID 36543142]; PCBD1 (IntAct/BioGRID) [PMID 29791485].
PRNP interacts with PCK2 (BioGRID) [PMID 36543142]; PCMTD2 (BioGRID) [PMID 36543142]; PDAP1 (IntAct/BioGRID) [PMID 29791485]; PDCD5 (IntAct/BioGRID) [PMID 29791485]; PDCD7 (BioGRID) [PMID 36543142]; PDE4DIP (IntAct/BioGRID) [PMID 18482256, 36543142]; PDXP (IntAct/BioGRID) [PMID 29791485]; PEPD (BioGRID) [PMID 36543142]; PFAS (IntAct/BioGRID) [PMID 29791485, 36543142]; PFKP (BioGRID) [PMID 36543142]; PGM3 (IntAct/BioGRID) [PMID 29791485]; PHC1 (BioGRID) [PMID 36543142]; PHF1 (BioGRID) [PMID 36543142]; PHF3 (BioGRID) [PMID 36543142]; PIAS2 (BioGRID) [PMID 36543142]; PICALM (BioGRID) [PMID 36543142]; PIMREG (IntAct/BioGRID) [PMID 18482256]; PIP4K2A (BioGRID) [PMID 29791485]; PITHD1 (IntAct/BioGRID) [PMID 29791485]; PKDCC (BioGRID) [PMID 36543142]; PKP1 (BioGRID) [PMID 36543142]; PLCB1 (IntAct/BioGRID) [PMID 29791485]; PLD3 (BioGRID) [PMID 36543142]; PLEKHH2 (BioGRID) [PMID 36543142]; PLEKHH3 (BioGRID) [PMID 36543142].
PRNP interacts with PLG (BIND/HPRD) [PMID 11100730, 11438139]; PLIN2 (BioGRID) [PMID 36543142]; PLK3 (IntAct/BioGRID) [PMID 18482256]; PLP1 (IntAct) [PMID 28671123]; PMP2 (IntAct) [PMID 28671123]; PMS2 (BioGRID) [PMID 36543142]; POC5 (BioGRID) [PMID 36543142]; PODNL1 (BioGRID) [PMID 36543142]; PODXL (BioGRID) [PMID 36543142]; POF1B (BioGRID) [PMID 36543142]; POLA1 (BioGRID) [PMID 36543142]; POLDIP3 (BioGRID) [PMID 36543142]; POLR1G (BioGRID) [PMID 36543142]; POLR2M (BioGRID) [PMID 36543142]; POR (BioGRID) [PMID 36543142]; PPA1 (IntAct/BioGRID) [PMID 29791485]; PPA2 (IntAct/BioGRID) [PMID 29791485]; PPARG (IntAct) [PMID 20195357]; PPFIBP1 (BioGRID) [PMID 36543142]; PPFIBP2 (IntAct/BioGRID) [PMID 18482256]; PPIB (BioGRID) [PMID 36543142]; PPM1A (IntAct/BioGRID) [PMID 29791485]; PPM1B (IntAct/BioGRID) [PMID 29791485]; PPP1R10 (BioGRID) [PMID 36543142]; PPP1R14A (IntAct/BioGRID) [PMID 18482256].
PRNP interacts with PPP1R26 (BioGRID) [PMID 36543142]; PPP1R2B (BioGRID) [PMID 29791485]; PPP2R1A (IntAct/BioGRID) [PMID 29791485, 36543142]; PPP3CA (IntAct/BioGRID) [PMID 29791485]; PPP3CB (IntAct/BioGRID) [PMID 29791485]; PRDM15 (BioGRID) [PMID 36543142]; PRDX1 (IntAct) [PMID 28671123]; PRDX2 (BioGRID) [PMID 36543142]; PRDX3 (IntAct/BioGRID) [PMID 29791485]; PRKAR1A (BioGRID) [PMID 36543142]; PRKAR2A (IntAct/BioGRID) [PMID 29791485, 36543142]; PRKAR2B (IntAct/BioGRID) [PMID 29791485]; PRKD1 (IntAct/BioGRID) [PMID 31980649]; PRMT6 (BioGRID) [PMID 36543142]; PRORP (BioGRID) [PMID 36543142]; PRPF38B (BioGRID) [PMID 36543142]; PRRC2B (BioGRID) [PMID 36543142]; PSMA3 (IntAct/BioGRID/HPRD) [PMID 16713569]; PSMA5 (IntAct/BioGRID) [PMID 29791485]; PSMA6 (IntAct/BioGRID) [PMID 29791485]; PSMA7 (BioGRID) [PMID 29791485]; PSMB3 (BioGRID) [PMID 36543142]; PSMB5 (BioGRID) [PMID 21301993]; PSMC1 (BioGRID) [PMID 36543142]; PSMC2 (BioGRID) [PMID 36543142].
PRNP interacts with PSMC3 (BioGRID) [PMID 36543142]; PSMC4 (BioGRID) [PMID 36543142]; PSMD1 (BioGRID) [PMID 36543142]; PSMD11 (BioGRID) [PMID 36543142]; PSMD12 (BioGRID) [PMID 36543142]; PSMD2 (BioGRID) [PMID 28900035]; PSMD4 (BioGRID) [PMID 36543142]; PSMD5 (BioGRID) [PMID 36543142]; PSMD6 (BioGRID) [PMID 36543142]; PSMD7 (BioGRID) [PMID 36543142]; PTAFR (IntAct/BioGRID) [PMID 28298427]; PTGR2 (IntAct/BioGRID) [PMID 29791485]; PTPN11 (IntAct/BioGRID) [PMID 29791485, 36543142]; PTPRZ1 (IntAct/BioGRID) [PMID 29791485]; PTRH1 (IntAct/BioGRID) [PMID 18482256]; PURA (BioGRID) [PMID 36543142]; PURB (BioGRID) [PMID 36543142]; PYGB (IntAct/BioGRID) [PMID 29791485]; PYGL (BioGRID) [PMID 36543142]; PYM1 (IntAct/BioGRID) [PMID 18482256]; QKI (BioGRID) [PMID 36543142]; QNG1 (IntAct/BioGRID) [PMID 29791485]; QSOX1 (BioGRID) [PMID 36543142]; RAB27B (BioGRID) [PMID 29791485]; RAB3GAP2 (BioGRID) [PMID 36543142].
PRNP interacts with RAB6B (IntAct/BioGRID) [PMID 29791485]; RABL6 (IntAct/BioGRID) [PMID 29791485]; RAD17 (BioGRID) [PMID 36543142]; RAD23A (BioGRID) [PMID 36543142]; RAD23B (IntAct/BioGRID) [PMID 29791485]; RALA (IntAct/BioGRID) [PMID 29791485]; RASAL2 (BioGRID) [PMID 36543142]; RASSF8 (BioGRID) [PMID 36543142]; RBM22 (IntAct/BioGRID) [PMID 18482256]; RBM26 (BioGRID) [PMID 36543142]; RBM34 (BioGRID) [PMID 36543142]; RBM4B (BioGRID) [PMID 36543142]; RBMS2 (BioGRID) [PMID 36543142]; RBP1 (IntAct/BioGRID) [PMID 29791485]; RCC1L (BioGRID) [PMID 36543142]; RCOR1 (BioGRID) [PMID 36543142]; RCOR3 (BioGRID) [PMID 36543142]; RHOA (BioGRID) [PMID 29791485]; RHOB (IntAct/BioGRID) [PMID 29791485]; RIC8A (BioGRID) [PMID 36543142]; RIDA (IntAct) [PMID 28671123]; RIMBP3C (BioGRID) [PMID 36543142]; RIOX2 (BioGRID) [PMID 36543142]; RLIM (BioGRID) [PMID 36543142]; RMDN3 (IntAct/BioGRID) [PMID 29791485, 36543142].
PRNP interacts with RNF10 (BioGRID) [PMID 36543142]; RNF169 (BioGRID) [PMID 36543142]; RNF19B (BioGRID) [PMID 36543142]; RNF20 (BioGRID) [PMID 36543142]; RNF4 (BioGRID) [PMID 29180619]; RNPC3 (IntAct/BioGRID) [PMID 18482256, 36543142]; ROBO2 (BioGRID) [PMID 36543142]; ROCK1 (BioGRID) [PMID 36543142]; RPAP2 (BioGRID) [PMID 36543142]; RPE (IntAct/BioGRID) [PMID 29791485]; RPH3A (IntAct/BioGRID) [PMID 29791485]; RPL10 (BioGRID) [PMID 36543142]; RPL11 (BioGRID) [PMID 36543142]; RPL14 (BioGRID) [PMID 36543142]; RPL15 (BioGRID) [PMID 36543142]; RPL27 (BioGRID) [PMID 36543142]; RPL27A (BioGRID) [PMID 36543142]; RPL34 (BioGRID) [PMID 36543142]; RPL38 (BioGRID) [PMID 36543142]; RPL41 (IntAct/BioGRID) [PMID 18482256]; RPL9 (BioGRID) [PMID 36543142]; RPL9P7 (BioGRID) [PMID 36543142]; RPL9P8 (BioGRID) [PMID 36543142]; RPLP0 (BioGRID) [PMID 36543142]; RPRD2 (BioGRID) [PMID 36543142].
PRNP interacts with RPS12 (BioGRID) [PMID 36543142]; RPS15A (BioGRID) [PMID 36543142]; RPS17 (BioGRID) [PMID 36543142]; RPS20 (BioGRID) [PMID 36543142]; RPS23 (BioGRID) [PMID 36543142]; RPS29 (BioGRID) [PMID 36543142]; RPS5 (BioGRID) [PMID 36543142]; RPS6 (BioGRID) [PMID 36543142]; RPSA (BioGRID) [PMID 28759037, 28900035, 36543142]; RSF1 (BioGRID) [PMID 36543142]; RTL4 (BioGRID) [PMID 36543142]; RTN1 (IntAct/BioGRID) [PMID 29791485]; RUSF1 (BioGRID) [PMID 36543142]; RYBP (IntAct) [PMID 34316702]; S100A14 (BioGRID) [PMID 36543142]; S100A7 (BioGRID) [PMID 36543142]; SAMD1 (BioGRID) [PMID 36543142]; SAMD3 (IntAct) [PMID 32814053]; SAMD4A (BioGRID) [PMID 36543142]; SAMD4B (BioGRID) [PMID 36543142]; SAV1 (BioGRID) [PMID 36543142]; SBF1 (BioGRID) [PMID 36543142]; SCAMP1 (IntAct/BioGRID) [PMID 29791485]; SCAPER (BioGRID) [PMID 36543142]; SCARB1 (BioGRID) [PMID 36543142].
PRNP interacts with SCNM1 (IntAct/BioGRID) [PMID 18482256]; SEC22A (BioGRID) [PMID 36543142]; SEC31A (BioGRID) [PMID 21301993, 36543142]; SENP2 (BioGRID) [PMID 36543142]; SEPTIN11 (BioGRID) [PMID 36543142]; SEPTIN9 (BioGRID) [PMID 36543142]; SERPINA11 (BioGRID) [PMID 36543142]; SERPINB6 (IntAct/BioGRID) [PMID 29791485]; SERPINB9 (IntAct/BioGRID) [PMID 29791485]; SERPINI1 (IntAct/BioGRID) [PMID 29791485]; SETD7 (IntAct/BioGRID) [PMID 29791485]; SEZ6 (BioGRID) [PMID 36543142]; SGIP1 (IntAct/BioGRID) [PMID 29791485]; SGK3 (BioGRID) [PMID 36543142]; SGO1 (BioGRID) [PMID 36543142]; SGTA (IntAct/BioGRID) [PMID 29791485]; SGTB (IntAct/BioGRID) [PMID 29791485]; SH3BGRL2 (IntAct/BioGRID) [PMID 29791485]; SH3BGRL3 (IntAct/BioGRID) [PMID 29791485]; SH3GL2 (BioGRID) [PMID 29791485]; SH3KBP1 (IntAct/BioGRID) [PMID 29791485]; SH3RF1 (BioGRID) [PMID 36543142]; SHANK3 (BioGRID) [PMID 36543142]; SHC1 (BioGRID) [PMID 36543142]; SHCBP1 (BioGRID) [PMID 36543142].
PRNP interacts with SHMT2 (BioGRID) [PMID 36543142]; SIK3 (BioGRID) [PMID 36543142]; SKIC8 (BioGRID) [PMID 21301993]; SKOR2 (BioGRID) [PMID 36543142]; SLC1A3 (IntAct/BioGRID) [PMID 29791485]; SLC35A2 (BioGRID) [PMID 36543142]; SLC3A2 (BioGRID) [PMID 36543142]; SLC4A10 (IntAct/BioGRID) [PMID 29791485]; SLC4A1AP (BioGRID) [PMID 36543142]; SLC4A4 (IntAct/BioGRID) [PMID 29791485]; SMAD3 (BioGRID) [PMID 36543142]; SMAD4 (BioGRID) [PMID 36543142]; SMG7 (BioGRID) [PMID 36543142]; SMS (IntAct/BioGRID) [PMID 29791485]; SNRPA (BioGRID) [PMID 29791485, 36543142]; SNRPD1 (IntAct/BioGRID) [PMID 29791485]; SNRPD2 (BioGRID) [PMID 36543142]; SNRPE (BioGRID) [PMID 36543142]; SNTA1 (BioGRID) [PMID 11032878]; SNX33 (BioGRID) [PMID 36543142]; SNX4 (BioGRID) [PMID 36543142]; SORBS1 (IntAct/BioGRID) [PMID 29791485]; SPAG6 (BioGRID) [PMID 36543142]; SPARCL1 (HPRD) [PMID 15146195]; SPAST (BioGRID) [PMID 36543142].
PRNP interacts with SPIRE2 (BioGRID) [PMID 36543142]; SPRR2B (BioGRID) [PMID 36543142]; SPSB1 (IntAct) [PMID 29791485]; SRCIN1 (BioGRID) [PMID 36543142]; SRGAP2 (BioGRID) [PMID 36543142]; SRGN (BioGRID) [PMID 36543142]; SRM (BioGRID) [PMID 29791485]; SRP14 (BioGRID) [PMID 36543142]; SRRM1 (IntAct) [PMID 29791485]; SRRM2 (BioGRID) [PMID 16159877]; SRSF9 (BioGRID) [PMID 36543142]; SSB (BioGRID) [PMID 29791485, 36543142]; SSBP1 (IntAct/BioGRID) [PMID 29791485]; SSH2 (BioGRID) [PMID 36543142]; SSX2IP (BioGRID) [PMID 36543142]; ST7 (BioGRID) [PMID 36543142]; STARD5 (BioGRID) [PMID 21301993]; STAT1 (BioGRID) [PMID 36543142]; STIM1 (BioGRID) [PMID 36543142]; STIP1 (IntAct/BioGRID/HPRD) [PMID 12093732, 29791485]; STK10 (BioGRID) [PMID 36543142]; STK25 (BioGRID) [PMID 36543142]; STOM (BioGRID) [PMID 36543142]; STRAP (IntAct/BioGRID) [PMID 29791485, 36543142]; STRN (BioGRID) [PMID 36543142].
PRNP interacts with STRN3 (BioGRID) [PMID 36543142]; STRN4 (BioGRID) [PMID 36543142]; STX12 (IntAct/BioGRID) [PMID 29791485]; SULT1C2 (BioGRID) [PMID 36543142]; SULT4A1 (IntAct/BioGRID) [PMID 29791485]; SUOX (IntAct/BioGRID) [PMID 29791485]; SUPT20H (BioGRID) [PMID 36543142]; SURF2 (IntAct/BioGRID) [PMID 18482256]; SVIL (BioGRID) [PMID 36543142]; SYDE1 (BioGRID) [PMID 36543142]; SYMPK (BioGRID) [PMID 36543142]; SYN1 (IntAct) [PMID 28671123]; SYN2 (IntAct/BioGRID) [PMID 29791485]; SYNE3 (BioGRID) [PMID 36543142]; SYNJ1 (IntAct/BioGRID) [PMID 28671123, 36543142]; SYNJ2BP (IntAct/BioGRID) [PMID 29791485]; SYNPO (IntAct/BioGRID) [PMID 28671123, 29791485, 36543142]; SYP (BioGRID) [PMID 11032878]; SYT1 (IntAct/BioGRID) [PMID 29791485]; TAB2 (BioGRID) [PMID 36543142]; TADA2B (BioGRID) [PMID 36543142]; TAF10 (BioGRID) [PMID 36543142]; TAF1C (BioGRID) [PMID 36543142]; TAF1L (BioGRID) [PMID 36543142]; TAF2 (BioGRID) [PMID 36543142].
PRNP interacts with TAF4 (BioGRID) [PMID 36543142]; TAF4B (BioGRID) [PMID 36543142]; TANGO2 (IntAct/BioGRID) [PMID 29791485]; TAOK1 (BioGRID) [PMID 36543142]; TARBP1 (BioGRID) [PMID 36543142]; TARBP2 (BioGRID) [PMID 36543142]; TAX1BP3 (IntAct/BioGRID) [PMID 29791485]; TBC1D1 (BioGRID) [PMID 36543142]; TBC1D15 (BioGRID) [PMID 36543142]; TBC1D24 (IntAct/BioGRID) [PMID 29791485]; TBCA (IntAct/BioGRID) [PMID 29791485]; TBCD (BioGRID) [PMID 36543142]; TBPL1 (IntAct/BioGRID) [PMID 18482256]; TBR1 (BioGRID) [PMID 36543142]; TBRG4 (BioGRID) [PMID 36543142]; TCHP (BioGRID) [PMID 36543142]; TEKTIP1 (BioGRID) [PMID 36543142]; TERF2 (BioGRID) [PMID 36543142]; TFCP2 (BioGRID) [PMID 36543142]; TFDP1 (BioGRID) [PMID 36543142]; TFG (IntAct/BioGRID) [PMID 29791485]; TGOLN2 (BioGRID) [PMID 35696571]; THADA (BioGRID) [PMID 36543142]; THAP11 (BioGRID) [PMID 36543142]; THAP12 (BioGRID) [PMID 36543142].
PRNP interacts with THAP4 (BioGRID) [PMID 36543142]; THOC5 (BioGRID) [PMID 36543142]; THTPA (IntAct/BioGRID) [PMID 29791485]; TIPRL (IntAct/BioGRID) [PMID 29791485]; TJP2 (IntAct/BioGRID) [PMID 29791485]; TLN1 (IntAct/BioGRID) [PMID 29791485]; TLN2 (IntAct/BioGRID) [PMID 29791485]; TMEM237 (IntAct/BioGRID) [PMID 18482256]; TMOD1 (BioGRID) [PMID 36543142]; TMOD2 (IntAct/BioGRID) [PMID 29791485]; TMOD3 (BioGRID) [PMID 36543142]; TMX3 (BioGRID) [PMID 36543142]; TNC (IntAct/BioGRID) [PMID 29791485]; TNPO1 (BioGRID) [PMID 36543142]; TNR (IntAct/BioGRID) [PMID 29791485]; TNRC18 (BioGRID) [PMID 36543142]; TNRC6A (IntAct/DIP) [PMID 22484317]; TOLLIP (IntAct/BioGRID) [PMID 29791485]; TOM1 (IntAct/BioGRID) [PMID 29791485, 36543142]; TOM1L2 (IntAct/BioGRID) [PMID 29791485]; TP53 (BioGRID) [PMID 36543142]; TPD52 (IntAct/BioGRID) [PMID 29791485]; TPD52L2 (IntAct/BioGRID) [PMID 29791485]; TPM3 (BioGRID) [PMID 36543142]; TPM4 (IntAct/BioGRID) [PMID 29791485, 36543142].
PRNP interacts with TPP1 (IntAct/BioGRID) [PMID 29791485]; TPRN (BioGRID) [PMID 36543142]; TPT1 (IntAct/BioGRID) [PMID 29791485]; TRA2B (IntAct/BioGRID) [PMID 29791485]; TRAF6 (BioGRID) [PMID 35000151]; TRAPPC12 (BioGRID) [PMID 36543142]; TRIM15 (BioGRID) [PMID 25450970]; TRIM2 (IntAct/BioGRID) [PMID 29791485]; TRIM24 (BioGRID) [PMID 36543142]; TRIM33 (BioGRID) [PMID 36543142]; TRIM50 (BioGRID) [PMID 36543142]; TRIM67 (BioGRID) [PMID 36215168]; TRIO (BioGRID) [PMID 36543142]; TRIP13 (IntAct) [PMID 29791485]; TRMT6 (BioGRID) [PMID 36543142]; TRPM3 (BioGRID) [PMID 36543142]; TRPS1 (BioGRID) [PMID 36543142]; TSC22D4 (IntAct/BioGRID/HPRD) [PMID 16713569]; TSG101 (BioGRID) [PMID 36543142]; TSLP (IntAct/BioGRID) [PMID 18482256]; TSN (IntAct/BioGRID) [PMID 29791485]; TTC1 (IntAct/BioGRID) [PMID 29791485]; TTC14 (BioGRID) [PMID 36543142]; TTR (IntAct/BioGRID) [PMID 29791485]; TUBA4A (IntAct/BioGRID) [PMID 29791485].
PRNP interacts with TUBG1 (BioGRID) [PMID 36543142]; TUBGCP2 (BioGRID) [PMID 36543142]; TUT1 (BioGRID) [PMID 36543142]; TWF1 (BioGRID) [PMID 36543142]; TWF2 (IntAct/BioGRID) [PMID 29791485]; TXLNA (BioGRID) [PMID 36543142]; TXN2 (IntAct/BioGRID) [PMID 29791485]; TXNDC12 (IntAct/BioGRID) [PMID 29791485]; TXNDC17 (IntAct/BioGRID) [PMID 29791485]; TXNDC5 (BioGRID) [PMID 36543142]; TXNL1 (IntAct/BioGRID) [PMID 29791485]; TYMSOS (IntAct/BioGRID) [PMID 18482256]; U2AF2 (IntAct/BioGRID) [PMID 29791485]; UBA1 (IntAct/BioGRID) [PMID 29791485]; UBA3 (IntAct/BioGRID) [PMID 29791485]; UBE2K (BioGRID) [PMID 36543142]; UBE2O (BioGRID) [PMID 36543142]; UBE2Q1 (BioGRID) [PMID 36543142]; UBE2Z (IntAct/BioGRID) [PMID 29791485]; UBN1 (BioGRID) [PMID 36543142]; UBR4 (BioGRID) [PMID 36543142]; UFL1 (BioGRID) [PMID 36543142]; UMPS (BioGRID) [PMID 36543142]; UQCRC1 (IntAct/BioGRID) [PMID 29791485]; URGCP (BioGRID) [PMID 36543142].
PRNP interacts with USHBP1 (BioGRID) [PMID 36543142]; USO1 (IntAct/BioGRID) [PMID 29791485]; USP15 (BioGRID) [PMID 36543142]; USP4 (BioGRID) [PMID 36543142]; USP42 (BioGRID) [PMID 36543142]; USP48 (BioGRID) [PMID 36543142]; UTP4 (IntAct/BioGRID) [PMID 18482256]; VAPA (IntAct/BioGRID) [PMID 29791485]; VASP (BioGRID) [PMID 36543142]; VCP (IntAct/BioGRID) [PMID 29791485, 36543142]; VILL (BioGRID) [PMID 36543142]; VIM (IntAct/BioGRID) [PMID 29791485]; VPS37A (BioGRID) [PMID 36543142]; VPS72 (BioGRID) [PMID 36543142]; VRK3 (BioGRID) [PMID 36543142]; WARS1 (IntAct/BioGRID) [PMID 29791485]; WASHC1 (BioGRID) [PMID 36543142]; WDHD1 (BioGRID) [PMID 36543142]; WDR12 (BioGRID) [PMID 36543142]; WDR48 (BioGRID) [PMID 36543142]; WDR5 (IntAct/BioGRID) [PMID 18482256]; WDR74 (BioGRID) [PMID 36543142]; WDR91 (IntAct/BioGRID) [PMID 29791485]; WIPF3 (BioGRID) [PMID 36543142]; WTAP (BioGRID) [PMID 36543142].
PRNP interacts with XBP1 (BioGRID) [PMID 36543142]; XIRP1 (BioGRID) [PMID 36543142]; XKR7 (BioGRID) [PMID 36543142]; XPNPEP1 (IntAct/BioGRID) [PMID 29791485]; XPO1 (BioGRID) [PMID 36543142]; XRCC1 (BioGRID) [PMID 36543142]; XRCC5 (IntAct/BioGRID) [PMID 29791485]; XRCC6 (IntAct/BioGRID) [PMID 29791485]; XYLT2 (BioGRID) [PMID 36543142]; YARS1 (BioGRID) [PMID 36543142]; YARS2 (BioGRID) [PMID 36543142]; YWHAQ (BioGRID) [PMID 28900035]; ZBED3 (BioGRID) [PMID 28900035]; ZBTB21 (BioGRID) [PMID 36543142]; ZBTB43 (BioGRID) [PMID 36543142]; ZBTB48 (BioGRID) [PMID 36543142]; ZBTB7A (BioGRID) [PMID 36543142]; ZC3H6 (BioGRID) [PMID 36543142]; ZCCHC3 (BioGRID) [PMID 36543142]; ZCCHC4 (BioGRID) [PMID 36543142]; ZDHHC5 (IntAct) [PMID 31402609]; ZFP36L1 (BioGRID) [PMID 36543142]; ZFP42 (BioGRID) [PMID 36543142]; ZFYVE19 (BioGRID) [PMID 36543142]; ZFYVE28 (IntAct/BioGRID) [PMID 18482256].
PRNP interacts with ZKSCAN1 (BioGRID) [PMID 36543142]; ZKSCAN8 (IntAct/BioGRID) [PMID 18482256]; ZMIZ2 (BioGRID) [PMID 36543142]; ZMYND11 (BioGRID) [PMID 36543142]; ZNF154 (BioGRID) [PMID 36543142]; ZNF155 (BioGRID) [PMID 36543142]; ZNF16 (BioGRID) [PMID 36543142]; ZNF207 (BioGRID) [PMID 36543142]; ZNF316 (BioGRID) [PMID 36543142]; ZNF318 (BioGRID) [PMID 36543142]; ZNF335 (BioGRID) [PMID 36543142]; ZNF362 (BioGRID) [PMID 36543142]; ZNF385A (BioGRID) [PMID 36543142]; ZNF408 (IntAct/BioGRID) [PMID 18482256]; ZNF451 (BioGRID) [PMID 36543142]; ZNF483 (BioGRID) [PMID 36543142]; ZNF500 (BioGRID) [PMID 36543142]; ZNF516 (BioGRID) [PMID 36543142]; ZNF579 (BioGRID) [PMID 36543142]; ZNF584 (BioGRID) [PMID 36543142]; ZNF646 (BioGRID) [PMID 36543142]; ZNF668 (BioGRID) [PMID 36543142]; ZNF724 (BioGRID) [PMID 36543142]; ZNF740 (IntAct/BioGRID) [PMID 18482256]; ZNF787 (BioGRID) [PMID 36543142].
PRNP interacts with ZNF93 (BioGRID) [PMID 36543142]; ZNHIT6 (BioGRID) [PMID 36543142]; ZSCAN5A (BioGRID) [PMID 36543142]; ZSWIM9 (BioGRID) [PMID 36543142]; ZYG11B (BioGRID) [PMID 36543142].